T60-Adrenal Female 8W
Rattus norvegicus, Enrichr library MoTrPAC 2023

Set type: genes responding to endurance training in rat tissues
Resource: https://motrpac-data.org/

Up-regulated or higher (63):
- AABR07034428.1
- AABR07042514.3
- Abca3 (ATP binding cassette subfamily A member 3)
- Anxa7 (annexin A7)
- Apoe (apolipoprotein E)
- Arsb (arylsulfatase B)
- Atp8a1 (ATPase phospholipid transporting 8A1)
- Cd81 (Cd81 molecule)
- Clic2 (CLIC family member 2)
- Cnp (2',3'-cyclic nucleotide 3' phosphodiesterase)
- Cracr2b (calcium release activated channel regulator 2B)
- Cyb5r3 (cytochrome b5 reductase 3)
- Cyp27a1 (cytochrome P450, family 27, subfamily a, polypeptide 1)
- Dhcr24 (24-dehydrocholesterol reductase)
- Dpyd (dihydropyrimidine dehydrogenase)
- Ece1 (endothelin converting enzyme 1)
- Eepd1 (endonuclease/exonuclease/phosphatase family domain containing 1)
- Entpd4 (ectonucleoside triphosphate diphosphohydrolase 4)
- Fam20a (FAM20A, golgi associated secretory pathway pseudokinase)
- Fam3a (FAM3 metabolism regulating signaling molecule A)
- Gaa (alpha glucosidase)
- Grb10 (growth factor receptor bound protein 10)
- Grn (granulin precursor)
- Gstt1 (glutathione S-transferase theta 1)
- Gstt2 (glutathione S-transferase theta 2)
- Hacd3 (3-hydroxyacyl-CoA dehydratase 3)
- Hamp (hepcidin antimicrobial peptide)
- Hexa (hexosaminidase subunit alpha)
- Hmgn2-ps4 (high mobility group nucleosomal binding domain 2, pseudogene 4)
- Hprt1 (hypoxanthine phosphoribosyltransferase 1)
- Hsd11b2 (hydroxysteroid 11-beta dehydrogenase 2)
- Inafm1 (InaF-motif containing 1)
- Macroh2a1 (macroH2A.1 histone)
- Man1a1 (mannosidase, alpha, class 1A, member 1)
- Man2b1 (mannosidase, alpha, class 2B, member 1)
- Me3 (malic enzyme 3)
- Mmd2 (monocyte to macrophage differentiation-associated 2)
- N4bp3 (Nedd4 binding protein 3)
- Nit1 (nitrilase 1)
- Olfml2b (olfactomedin-like 2B)
- Pdcd6ip (programmed cell death 6 interacting protein)
- Pdyn (prodynorphin)
- Pla2g7 (phospholipase A2 group VII)
- Plbd2 (phospholipase B domain containing 2)
- Plet1 (placenta expressed transcript 1)
- Plxnb2 (plexin B2)
- Prepl (prolyl endopeptidase-like)
- Ptch2 (patched 2)
- Rogdi (rogdi atypical leucine zipper)
- Scap (SREBF chaperone)
- Scd2 (stearoyl-Coenzyme A desaturase 2)
- Sdc3 (syndecan 3)
- Slc38a10 (solute carrier family 38, member 10)
- Slc39a8 (solute carrier family 39 member 8)
- Slc68a1 (solute carrier family 68 member 1)
- Smoc1 (SPARC related modular calcium binding 1)
- Spag4 (sperm associated antigen 4)
- Sprn (shadow of prion protein)
- Swi5 (SWI5 homologous recombination repair protein)
- Tango2 (transport and golgi organization 2 homolog)
- Thyn1 (thymocyte nuclear protein 1)
- Tmem86a (transmembrane protein 86A)
- Zmpste24 (zinc metallopeptidase STE24)

Down-regulated or lower (119):
- Hey2 (hes-related family bHLH transcription factor with YRPW motif 2)
- Agap2 (ArfGAP with GTPase domain, ankyrin repeat and PH domain 2)
- Adarb1 (adenosine deaminase, RNA-specific, B1)
- Acacb (acetyl-CoA carboxylase beta)
- Mpo (myeloperoxidase)
- Enpep (glutamyl aminopeptidase)
- Enpp2 (ectonucleotide pyrophosphatase/phosphodiesterase 2)
- AABR07026654.1
- Fabp5 (fatty acid binding protein 5)
- Peli1 (pellino E3 ubiquitin protein ligase 1)
- Ucp3 (uncoupling protein 3)
- Ckb (creatine kinase B)
- Fasn (fatty acid synthase)
- Hmgcs2 (3-hydroxy-3-methylglutaryl-CoA synthase 2)
- Atp2a2 (ATPase sarcoplasmic/endoplasmic reticulum Ca2+ transporting 2)
- Cdc25a (cell division cycle 25A)
- Klhdc7a (kelch domain containing 7A)
- Elovl6 (ELOVL fatty acid elongase 6)
- Ybx2 (Y box binding protein 2)
- Cavin2 (caveolae associated protein 2)
- Phlda3 (pleckstrin homology-like domain, family A, member 3)
- Slc16a11 (solute carrier family 16, member 11)
- Grifin (galectin-related inter-fiber protein)
- Tgm2 (transglutaminase 2)
- Cpne1 (copine 1)
- Heg1 (heart development protein with EGF-like domains 1)
- Atp1a2 (ATPase Na+/K+ transporting subunit alpha 2)
- Acvr1c (activin A receptor type 1C)
- Cnst (consortin, connexin sorting protein)
- Ebf2 (EBF transcription factor 2)
- Ebf1 (EBF transcription factor 1)
- Rgma (repulsive guidance molecule BMP co-receptor a)
- Naalad2 (N-acetylated alpha-linked acidic dipeptidase 2)
- Trhde (thyrotropin-releasing hormone degrading enzyme)
- Zfp385a (zinc finger protein 385A)
- Cycs (cytochrome c, somatic)
- Prr15 (proline rich 15)
- Limd1 (LIM domain containing 1)
- Adam15 (ADAM metallopeptidase domain 15)
- Cox8b (cytochrome c oxidase, subunit VIIIb)
- Omd (osteomodulin)
- Adora2a (adenosine A2a receptor)
- Pls3 (plastin 3)
- Vgll4 (vestigial-like family member 4)
- Adcy6 (adenylate cyclase 6)
- Tubb5 (tubulin, beta 5 class I)
- Acaa2 (acetyl-CoA acyltransferase 2)
- Abhd1 (abhydrolase domain containing 1)
- Col4a2 (collagen type IV alpha 2 chain)
- Lims2 (LIM zinc finger domain containing 2)
- Ttpa (alpha tocopherol transfer protein)
- Gys2 (glycogen synthase 2)
- Gns (glucosamine (N-acetyl)-6-sulfatase)
- Olfml1 (olfactomedin-like 1)
- Gfpt2 (glutamine-fructose-6-phosphate transaminase 2)
- Rasgrp2 (RAS guanyl releasing protein 2)
- Tm6sf2 (transmembrane 6 superfamily member 2)
- Tcp1 (t-complex 1)
- Slc4a4 (solute carrier family 4 member 4)
- Otop1 (otopetrin 1)
- Aig1 (androgen-induced 1)
- Ccl22 (C-C motif chemokine ligand 22)
- Clic5 (CLIC family member 5)
- Slc2a4 (solute carrier family 2 member 4)
- Adtrp (androgen-dependent TFPI-regulating protein)
- Adamts12 (ADAM metallopeptidase with thrombospondin type 1 motif, 12)
- Slc22a3 (solute carrier family 22 member 3)
- Hoxa5 (homeo box A5)
- Itih5 (inter-alpha-trypsin inhibitor heavy chain 5)
- Pck1 (phosphoenolpyruvate carboxykinase 1)
- Fxyd1 (FXYD domain-containing ion transport regulator 1)
- Abcb11 (ATP binding cassette subfamily B member 11)
- Fabp4 (fatty acid binding protein 4)
- Xpnpep2 (X-prolyl aminopeptidase 2)
- Mreg (melanoregulin)
- C4b (complement C4B)
- Dot1l (DOT1 like histone lysine methyltransferase)
- Dhrs9 (dehydrogenase/reductase 9)
- Aqp7 (aquaporin 7)
- Bcl6 (BCL6, transcription repressor)
- Akr1c13 (aldo-keto reductase family 1, member C13)
- Sox6 (SRY-box transcription factor 6)
- Sgca (sarcoglycan, alpha)
- Gprin3 (GPRIN family member 3)
- Steap4 (STEAP4 metalloreductase)
- Sult1a1 (sulfotransferase family 1A member 1)
- Slc40a1 (solute carrier family 40 member 1)
- Phf5a (PHD finger protein 5A)
- Svep1 (sushi, von Willebrand factor type A, EGF and pentraxin domain containing 1)
- Akr1c8 (aldo-keto reductase family 1 member C8)
- Igkv2-112l2 (immunoglobulin kappa variable 2-112 like 2)
- Plin4 (perilipin 4)
- Pigg (phosphatidylinositol glycan anchor biosynthesis, class G)
- Vtn (vitronectin)
- Pi16 (peptidase inhibitor 16)
- Mapkapk3 (MAPK activated protein kinase 3)
- Impa2 (inositol monophosphatase 2)
- Papss2 (3'-phosphoadenosine 5'-phosphosulfate synthase 2)
- Fabp3 (fatty acid binding protein 3)
- Rxrg (retinoid X receptor gamma)
- Pdk4 (pyruvate dehydrogenase kinase 4)
- Fndc1 (fibronectin type III domain containing 1)
- Lrig1 (leucine-rich repeats and immunoglobulin-like domains 1)
- Ehd2 (EH-domain containing 2)
- Cebpg (CCAAT/enhancer binding protein gamma)
- LOC100912564
- Ces1c (carboxylesterase 1C)
- Ltb (lymphotoxin beta)
- Slc24a3 (solute carrier family 24 member 3)
- Aldob (aldolase, fructose-bisphosphate B)
- Scd (stearoyl-CoA desaturase)
- Agmo (alkylglycerol monooxygenase)
- Scara5 (scavenger receptor class A, member 5)
- Ucp1 (uncoupling protein 1)
- Thrsp (thyroid hormone responsive)
- Ppargc1a (PPARG coactivator 1 alpha)
- Cpt1b (carnitine palmitoyltransferase 1B)
- Sulf1 (sulfatase 1)
- Pnpla3 (patatin like domain 3, 1-acylglycerol-3-phosphate O-acyltransferase)
